TAF8 (Taf8p)
Saccharomyces cerevisiae, ChIP-Atlas target genes

Method: ChIP-seq peaks within 1 kb of the transcription start site, averaged over public experiments; at most 1,000 genes are listed

Genes ranked by mean peak score (1000):
YNR077C YCR108C YOL166W-A YFL068W YER190C-B YBL111C YHL049C YPR202W YFL064C YJL047C-A UBX6 YML133C YER189W YLR162W RRT15 YLR161W YLR159W YLR156W RGM1 YRF1-8 YRF1-7 YRF1-6 YRF1-5 YRF1-3 YRF1-1
MMS2 MF(ALPHA)2 LYS9 PTR3 CDC14 YLR462W YEL075C RPA34 RPL10 FMP25 BUD20 RPS9A RPL36A MOT1 CMC4 AAR2 GOT1 AAT2 RPS13 AIM7 RPL8A RPL7A YLR159C-A YLR157C-C YLR156C-A
YLR154C-H RPS27A YHR218W SOP4 RPS14B DFR1 RAD50 NRD1 YOR131C UBC8 UBC12 UBC11 RPL18A YER138W-A NUP192 TRM11 RPS29A MSI1 HRP1 YMR247W-A RKR1 YDR042C SPT7 RPS12 YPR158C-C
YPR137C-A YPL257W-B YPL257W-A YOL103W-B YOL103W-A YML040W YML039W YLR256W-A YLR227W-A YLR157C-B YLR157C-A YJR027W YJR026W YGR038C-A YGR027W-A YER138C YER137C-A YDR365W-A YDR261C-D YDR261C-C YAR010C RPL21A EST3 SDH9 UBC9
UBC5 TGL2 SEN2 YOR192C-C OST5 MTC3 ATP25 NPL3 CYM1 TEF2 TEF1 YPL199C RPL7B NOC4 ASN1 CUE5 MET17 NVJ2 ASR1 YNL018C PUB1 HSC82 FES1 RPL37A KAE1
ROT2 OM14 RPL43A PUF2 YOR192C-B YDR034C-D YDR034C-C ECM11 DSC3 TRS31 RPL5 COX11 VPS73 RPL28 RPL27A PDS5 TFA2 SEC10 RPS31 RPL41A SLO1 ISC10 ALG13 PGM2 PGM1
YPL060C-A YJL114W YHL009W-B YHL009W-A SMC5 YHL015W-A RPS20 YIL134C-A YCS4 VHS2 RPL16B FLX1 SSN8 DCD1 CRP1 COG8 ASI1 YGL039W MDV1 HRI1 YAP3 HIT1 YGR174W-A JJJ2 CBP4
PPT1 ASN2 YML054C-A GCN20 RHB1 APS3 HEM4 DPH6 TIM13 PAN1 SEC59 ERV15 YKR041W YGR161W-A YFL002W-B YIL060W SNP1 PHO23 YJR056C RPL4A YLL066W-B YLR410W-B YLR410W-A YGR161W-B YFL002W-A
YCL019W YDR261W-A REC8 MCD4 HAA1 UBP9 UGA4 THI20 YDR210W-B YCL020W YGL204C YLR030W RPL15A GLC7 MTC7 MCM3 HYP2 PSH1 GIS4 APC11 YNL162W-A RPL42A YCL021W-A RPL1B RPL1A
MRM2 YBL028C TSR4 RPL19B TOS4 EMG1 YDR261W-B TEN1 YDL007C-A RPT2 MRPS35 SSM4 SSA1 ERD2 EFB1 CRM1 PRE1 YDR210W-A RPS23B NAT3 USE1 RPS26B LEU2 IMD2 RPL32
ROX3 RAD7 UGO1 RPL27B YJR028W RPA135 MSS1 MRPL3 RBP95 VPH2 SBA1 PRM8 ERV14 ARL1 ARF3 ARF2 ARF1 RPS30A YPR158W-A YOR142W-A YMR051C YML045W-A YGR161C-C YER159C-A YDR316W-A
YDR098C-A YBR012W-A YOR192C-A CPP2 PEX27 ILV5 ATG33 RPL9B YDR365W-B MNT3 TIM10 RPL6A YML6 RPS17A RPL12A SUA5 SPO74 YER160C STF1 RPP1B RPL16A RPL11B MRP13 YDJ1 MTQ1
NUP2 MBF1 BUD7 YKL068W-A RPL33A MSH4 RPS1A YPR137C-B YDL022C-A DIA3 SKN1 SIS2 AIM29 RPS25B RPL35B RPL35A OLA1 ISD11 CLU1 YKU80 RPS22B RPS8B AST2 RPL12B TEM1
SER1 RPS30B RPS1B FYV12 RPL37B RPL17A PLM2 YMR050C YLR035C-A YGR161C-D YGR038C-B YDR098C-B YBR012W-B RPS6B RPS6A TSR1 RPS29B CTR3 YFR018C RPS4B MNL1 KEX1 FAB1 ARO8 RPS11A
YMR230W-A RPS10B RPL19A AAC3 TYW3 HIS2 EMP24 PIN3 YNL054W-B YNL054W-A CRH1 RPL40B MLP1 RPL26A YBL071C-B RPS8A KTI11 RPL36B YGL188C-A RPS26A UBA1 TRP3 YHR214C-C YHR214C-B PRK1
BMT5 FBP1 CAF20 INP2 YNL042W-B SEM1 RPC17 RPS24B YPR158C-D YPR158W-B COM2 RPS2 MON1 YGR117C RTA1 RPS23A RPS0A RPS14A YOR142W-B TEF4 RRP14 RPL2B RPL13A YIL102C TPO1
SNX4 RPL30 RPL24A YML045W YDR316W-B ADH1 VRP1 RPP0 RPL18B ACO2 RPL21B UTP6 SRP102 RPS18A RPL40A MLP2 SLX8 RPL23B RPL20B RPL22B RPL14A YGL235W MTO1 ADE57 YOR292C
RPS10A YLR406C-A RPL31B YHR140W SPO13 RPL42B TIM21 RPL26B YKT6 PEX1 YVC1 TCB1 MIP6 RPL22A BMT6 YMR242W-A RPS11B RPL20A FMP23 HMO1 ARG82 RPA14 CPR1 YNK1 YLR227W-B
REH1 ASC1 RSF2 RPL9A RPL14B RPL23A PMP3 RPS24A YNL284C-B YNL284C-A BCL1 YNL034W YJR029W YGR027W-B RPS9B NTC20 COG2 ZPR1 YGR210C RPS3 YER134C SRF1 RPL41B GDI1 CGR1
RPL43B TDH3 TPI1 GPM1 RPN5 NOP14 RPS27B ECM12 RPS19B YGK3 RPL33B RPL25 ESF1 RPL17B ATG27 RPS7A MIM1 MDM38 LAG2 BPH1 YAR009C NUP188 CAC2 YFR035C PHO4
CDC26 RPS16A RPL13B CHS7 CUP1-2 CUP1-1 YHR054C SER3 RPL2A RPL11A PRE2 PCL10 DFP3 SAT4 YKU70 YEF3 YDR170W-A SEC7 BBC1 YTM1 RXT3 RPL31A FSF1 YLR264C-A RPS28B
GRX3 CBC2 YJR146W RPS4A RPN4 PMU1 YLR326W RPL38 MIC19 DCV1 RPL34A HMF1 BOP3 YOP1 YLR464W YJL225C YIL177C YEL076C-A YEL076C UBI4 RUB1 PPH21 RPS15 RPP2A NOP12
YAH1 SSE1 SGT2 YLL066C SPO24 RPL24B CSM2 HSP42 YMR105W-A RPS16B YML053C PMP2 GTT3 GCN4 RPS7B TRM12 RPS5 YRF1-2 VMA6 RPL6B PCL5 HIS4 HHT2 HHF2 UBC4
RPL34B MSC3 IES6 GLY1 CPR6 COA4 UTR5 ANP1 SCM3 RPO21 PGK1 ADP1 RPS18B RPS0B FRE8 TAH11 SSC1 RRT5 RPL29 QCR6 RPN3 YIL082W-A YGR109W-B YGR109W-A TKL2
CAB2 UIP3 URA4 TKL1 PRE6 PAD1 YPR203W YFL065C NSR1 YOR394C-A YER034W RPS19A EDC2 CPP3 YDR034C-A ARO3 YER188C-A POR1 RPS22A RPL39 RPL3 SFT1 YBR085C-A YAR1 TAD2
KAR2 HSP82 YDR194W-A REF2 MSS116 HSP10 ERO1 SPI1 RPS21A PEA2 YOR293C-A SLU7 YLL067C SEC31 ASF2 SIS1 LST8 SNU56 AMD2 RPP2B VIR1 PNC1 YCL042W PDI1 GLK1
VMA9 STP22 MRP8 LDB16 PRP8 MRS3 VPS71 MRX18 PRP6 CCW12 RPL4B APA1 RIM15 HAC1 RPS17B ADA2 SWT1 RPS28A GLN4 CLB5 ZEO1 PFY1 PCL8 RPS21B LCB3
SSE2 SOM1 PRB1 SSA2 YLR108C AHP1 IRA2 CDC42 YPR159C-A TMC1 GPH1 YOL097W-A TOS2 STE2 PET54 NPR3 GYP8 TPS2 THG1 LCB5 HSP60 PSY4 MDJ1 HSP12 FSH1
EDE1 ARA1 TSC13 NOP1 GIR2 CTH1 SSA4 UGP1 APJ1 AIM26 URA2 PIL1 UTP20 CLB6 BTN2 YAP1801 TMA10 STE7 SOL3 MPC2 GMC1 DHH1 APE1 AAH1 HSP78
CDC53 YML100W-A TSL1 CUE4 HOR7 TIM17 SSB1 RPL8B FET4 YET1 YBR090C TIM12 SLM1 PEP4 NHP6B MNR2 HTB2 HTB1 HTA2 YDR524C-B SNA2 NCE103 AGE1 TPS1 MLH2
TDA3 STF2 PBI1 SUI1 SPE2 SLA2 PLB3 MRPS8 IMD3 HTZ1 GAL11 CWC25 ATG23 AIM36 SWI3 SBP1 PAR32 KRE9 JSN1 HAP2 DLD1 BUD4 BMH1 MOR1 KEI1
YDR476C SNF1 GRE3 VMA3 YOL036W HSP104 GID11 YJL028W VPS53 SUP45 STM1 PRE7 HSP26 GCD11 FUI1 FBA1 YGR018C UGA1 TSA1 RSC3 CPR5 AKL1 VTC4 MSP1 YGR067C
STI1 SET4 GCD6 SPC2 IMD4 PRE4 ERP2 PDC1 YOL019W-A TOS7 YGR079W SEC14 RPA12 PEX25 PAC10 NTA1 HSP150 CTF18 CDC33 CCT5 SEC4 PUP1 PMT2 PET123 HLJ1
COP1 POP3 MAD1 HCH1 YML003W YDR262W GLO1 YSF3 YOL038C-A THO2 SRV2 UBP6 MDM35 DEF1 YMR315W-A FPT1 YGR161W-C RTS3 DIA1 YNL208W SVF1 SMK1 SEC13 RIO2 PTI1
PIC2 NPR2 NIP1 NHP6A NAB3 MRP1 MAK3 KGD1 HYM1 GLN1 GIS2 DLD3 COA2 CAN1 YPT11 BXI1 YAK1 RPB4 TIF2 TIF1 ENO2 ENO1 PRC1 LCB1 BFR1
SEC62 NOG1 IGD1 EEB1 LOS1 EFT2 EFT1 QCR8 HEM1 COX20 STE13 RCN2 NDJ1 ISU2 ISU1 HER1 ZWF1 YRR1 YIL108W YCK1 VTC3 TMA20 TIF5 SSD1 SPL2
SHR5 SEC24 SEC22 SCS2 RSM26 RPN2 RAP1 RAD51 PUP3 PUP2 PMA2 PGC1 LYP1 INO4 HRR25 HMX1 GCG1 ENT2 EGD1 DUR12 DMC1 DIP5 DDP1 DCS1 CTF19
CKI1 BSC4 BCH2 AVT6 ARO9 ALP1 AIM25 ADK1 ACT1 SPF1 YRA1 TIF35 RPP1A AHA1 MCR1 BNA1 SEC61 KAP95 HIM1 CSR1 YIL092W RSM25 SNA3 INO1 HAL5
DAS1 TAF5 KTR4 AIM17 YPT1 YPK9 YJL043W ULP2 TUB4 TUB3 TUB2 TUB1 SOH1 SNF2 SKO1 SCS3 RFT1 PRX1 POX1 PKH2 PIM1 MHP1 MAM3 KIP1 IXR1
HAP3 GPD2 GPD1 ECM30 DOT6 DIF1 CWC23 CHC1 CAR2 BCY1 ALD3 ZRT2 YOR186W VTS1 TUF1 PUF6 HPT1 HAP5 CYR1 CTK2 RML2 YRB1 YDR003W-A RCR2 SDS22
